microRNA set: Pheochromocytoma
Species: Homo sapiens
Database: miEAA, MNDR precursor

microRNAs (550):
hsa-let-7a-1, hsa-let-7a-2, hsa-let-7a-3, hsa-let-7b, hsa-let-7c, hsa-let-7d, hsa-let-7e, hsa-let-7f-1, hsa-let-7f-2, hsa-let-7g, hsa-let-7i, hsa-mir-1-1, hsa-mir-1-2, hsa-mir-100, hsa-mir-101-1, hsa-mir-101-2, hsa-mir-103a-1, hsa-mir-103a-2, hsa-mir-103b-1, hsa-mir-103b-2, hsa-mir-105-1, hsa-mir-105-2, hsa-mir-106a, hsa-mir-106b, hsa-mir-107,
hsa-mir-10a, hsa-mir-10b, hsa-mir-1179, hsa-mir-1180, hsa-mir-1181, hsa-mir-1183, hsa-mir-1184-1, hsa-mir-1202, hsa-mir-1207, hsa-mir-122, hsa-mir-1224, hsa-mir-1227, hsa-mir-1228, hsa-mir-1229, hsa-mir-1231, hsa-mir-1233-1, hsa-mir-1233-2, hsa-mir-1234, hsa-mir-1236, hsa-mir-124-1, hsa-mir-124-2, hsa-mir-124-3, hsa-mir-1245a, hsa-mir-1245b, hsa-mir-1246,
hsa-mir-1247, hsa-mir-1249, hsa-mir-1256, hsa-mir-1258, hsa-mir-125a, hsa-mir-125b-1, hsa-mir-125b-2, hsa-mir-126, hsa-mir-1260a, hsa-mir-1266, hsa-mir-127, hsa-mir-1271, hsa-mir-1273c, hsa-mir-1275, hsa-mir-128-1, hsa-mir-128-2, hsa-mir-1285-1, hsa-mir-1285-2, hsa-mir-1286, hsa-mir-1287, hsa-mir-129-1, hsa-mir-129-2, hsa-mir-1290, hsa-mir-1293, hsa-mir-1296,
hsa-mir-1297, hsa-mir-1299, hsa-mir-1301, hsa-mir-1302-1, hsa-mir-1302-2, hsa-mir-1302-3, hsa-mir-1302-4, hsa-mir-1302-5, hsa-mir-1302-6, hsa-mir-1302-7, hsa-mir-1302-8, hsa-mir-1303, hsa-mir-1305, hsa-mir-130a, hsa-mir-130b, hsa-mir-132, hsa-mir-1322, hsa-mir-1323, hsa-mir-133a-1, hsa-mir-133a-2, hsa-mir-134, hsa-mir-135a-1, hsa-mir-135a-2, hsa-mir-135b, hsa-mir-136,
hsa-mir-138-1, hsa-mir-138-2, hsa-mir-139, hsa-mir-140, hsa-mir-141, hsa-mir-142, hsa-mir-143, hsa-mir-144, hsa-mir-145, hsa-mir-1469, hsa-mir-146a, hsa-mir-146b, hsa-mir-1471, hsa-mir-147a, hsa-mir-147b, hsa-mir-148a, hsa-mir-148b, hsa-mir-149, hsa-mir-150, hsa-mir-151a, hsa-mir-151b, hsa-mir-152, hsa-mir-153-1, hsa-mir-153-2, hsa-mir-154,
hsa-mir-155, hsa-mir-15a, hsa-mir-15b, hsa-mir-16-1, hsa-mir-16-2, hsa-mir-17, hsa-mir-181a-1, hsa-mir-181a-2, hsa-mir-181b-1, hsa-mir-181b-2, hsa-mir-181c, hsa-mir-181d, hsa-mir-182, hsa-mir-1827, hsa-mir-183, hsa-mir-184, hsa-mir-185, hsa-mir-186, hsa-mir-187, hsa-mir-188, hsa-mir-18a, hsa-mir-18b, hsa-mir-1909, hsa-mir-190a, hsa-mir-190b,
hsa-mir-191, hsa-mir-1915, hsa-mir-192, hsa-mir-193a, hsa-mir-193b, hsa-mir-194-1, hsa-mir-194-2, hsa-mir-195, hsa-mir-196a-1, hsa-mir-196a-2, hsa-mir-196b, hsa-mir-197, hsa-mir-1972-1, hsa-mir-198, hsa-mir-199a-1, hsa-mir-199a-2, hsa-mir-199b, hsa-mir-19a, hsa-mir-19b-1, hsa-mir-19b-2, hsa-mir-200a, hsa-mir-200b, hsa-mir-200c, hsa-mir-202, hsa-mir-203a,
hsa-mir-204, hsa-mir-205, hsa-mir-206, hsa-mir-208a, hsa-mir-208b, hsa-mir-20a, hsa-mir-20b, hsa-mir-21, hsa-mir-210, hsa-mir-211, hsa-mir-2110, hsa-mir-212, hsa-mir-214, hsa-mir-215, hsa-mir-216a, hsa-mir-216b, hsa-mir-217, hsa-mir-218-1, hsa-mir-218-2, hsa-mir-22, hsa-mir-221, hsa-mir-222, hsa-mir-223, hsa-mir-224, hsa-mir-2355,
hsa-mir-23a, hsa-mir-23b, hsa-mir-24-1, hsa-mir-24-2, hsa-mir-25, hsa-mir-26a-1, hsa-mir-26a-2, hsa-mir-26b, hsa-mir-27a, hsa-mir-27b, hsa-mir-28, hsa-mir-2861, hsa-mir-296, hsa-mir-297, hsa-mir-298, hsa-mir-299, hsa-mir-29a, hsa-mir-29b-1, hsa-mir-29b-2, hsa-mir-29c, hsa-mir-300, hsa-mir-301a, hsa-mir-301b, hsa-mir-302a, hsa-mir-302b,
hsa-mir-302c, hsa-mir-302d, hsa-mir-302e, hsa-mir-302f, hsa-mir-30a, hsa-mir-30b, hsa-mir-30c-1, hsa-mir-30c-2, hsa-mir-30d, hsa-mir-30e, hsa-mir-31, hsa-mir-3130-1, hsa-mir-3130-2, hsa-mir-3148, hsa-mir-3151, hsa-mir-3163, hsa-mir-3179-1, hsa-mir-3179-2, hsa-mir-3179-3, hsa-mir-3186, hsa-mir-3196, hsa-mir-32, hsa-mir-320a, hsa-mir-320b-1, hsa-mir-320b-2,
hsa-mir-320c-1, hsa-mir-320c-2, hsa-mir-320d-1, hsa-mir-320d-2, hsa-mir-320e, hsa-mir-323a, hsa-mir-323b, hsa-mir-324, hsa-mir-325, hsa-mir-326, hsa-mir-328, hsa-mir-329-1, hsa-mir-329-2, hsa-mir-330, hsa-mir-331, hsa-mir-335, hsa-mir-337, hsa-mir-338, hsa-mir-339, hsa-mir-33a, hsa-mir-33b, hsa-mir-340, hsa-mir-342, hsa-mir-345, hsa-mir-346,
hsa-mir-34a, hsa-mir-34b, hsa-mir-34c, hsa-mir-361, hsa-mir-362, hsa-mir-363, hsa-mir-365a, hsa-mir-365b, hsa-mir-367, hsa-mir-369, hsa-mir-370, hsa-mir-371a, hsa-mir-372, hsa-mir-373, hsa-mir-374a, hsa-mir-374b, hsa-mir-375, hsa-mir-376a-1, hsa-mir-376a-2, hsa-mir-376b, hsa-mir-376c, hsa-mir-377, hsa-mir-378a, hsa-mir-378b, hsa-mir-378c,
hsa-mir-378d-1, hsa-mir-378d-2, hsa-mir-378e, hsa-mir-378f, hsa-mir-378g, hsa-mir-378h, hsa-mir-378i, hsa-mir-379, hsa-mir-381, hsa-mir-382, hsa-mir-383, hsa-mir-384, hsa-mir-3940, hsa-mir-409, hsa-mir-410, hsa-mir-411, hsa-mir-421, hsa-mir-422a, hsa-mir-423, hsa-mir-424, hsa-mir-425, hsa-mir-4257, hsa-mir-429, hsa-mir-4306, hsa-mir-431,
hsa-mir-432, hsa-mir-433, hsa-mir-448, hsa-mir-449a, hsa-mir-449b, hsa-mir-449c, hsa-mir-450a-1, hsa-mir-450a-2, hsa-mir-450b, hsa-mir-451a, hsa-mir-451b, hsa-mir-452, hsa-mir-454, hsa-mir-455, hsa-mir-483, hsa-mir-484, hsa-mir-485, hsa-mir-486-1, hsa-mir-487a, hsa-mir-487b, hsa-mir-488, hsa-mir-489, hsa-mir-490, hsa-mir-491, hsa-mir-492,
hsa-mir-493, hsa-mir-494, hsa-mir-495, hsa-mir-497, hsa-mir-498, hsa-mir-499a, hsa-mir-499b, hsa-mir-500a, hsa-mir-500b, hsa-mir-501, hsa-mir-502, hsa-mir-503, hsa-mir-504, hsa-mir-505, hsa-mir-506, hsa-mir-507, hsa-mir-508, hsa-mir-509-1, hsa-mir-509-2, hsa-mir-509-3, hsa-mir-510, hsa-mir-511, hsa-mir-512-1, hsa-mir-512-2, hsa-mir-513a-1,
hsa-mir-513a-2, hsa-mir-513b, hsa-mir-513c, hsa-mir-514a-1, hsa-mir-514a-2, hsa-mir-514a-3, hsa-mir-515-1, hsa-mir-515-2, hsa-mir-516a-1, hsa-mir-516a-2, hsa-mir-516b-1, hsa-mir-516b-2, hsa-mir-517a, hsa-mir-517c, hsa-mir-518a-1, hsa-mir-518a-2, hsa-mir-518b, hsa-mir-518c, hsa-mir-518e, hsa-mir-518f, hsa-mir-519a-1, hsa-mir-519a-2, hsa-mir-519b, hsa-mir-519c, hsa-mir-519d,
hsa-mir-519e, hsa-mir-520a, hsa-mir-520b, hsa-mir-520c, hsa-mir-520d, hsa-mir-520e, hsa-mir-520f, hsa-mir-520g, hsa-mir-520h, hsa-mir-521-1, hsa-mir-521-2, hsa-mir-522, hsa-mir-523, hsa-mir-524, hsa-mir-525, hsa-mir-526a-1, hsa-mir-526a-2, hsa-mir-526b, hsa-mir-527, hsa-mir-532, hsa-mir-539, hsa-mir-542, hsa-mir-544a, hsa-mir-544b, hsa-mir-545,
hsa-mir-548a-1, hsa-mir-548a-2, hsa-mir-548a-3, hsa-mir-548b, hsa-mir-548c, hsa-mir-548d-1, hsa-mir-548d-2, hsa-mir-550a-1, hsa-mir-550a-2, hsa-mir-550a-3, hsa-mir-550b-1, hsa-mir-550b-2, hsa-mir-551a, hsa-mir-552, hsa-mir-557, hsa-mir-561, hsa-mir-564, hsa-mir-567, hsa-mir-569, hsa-mir-570, hsa-mir-571, hsa-mir-572, hsa-mir-574, hsa-mir-575, hsa-mir-577,
hsa-mir-582, hsa-mir-583, hsa-mir-584, hsa-mir-589, hsa-mir-590, hsa-mir-591, hsa-mir-592, hsa-mir-593, hsa-mir-595, hsa-mir-596, hsa-mir-598, hsa-mir-599, hsa-mir-600, hsa-mir-601, hsa-mir-602, hsa-mir-603, hsa-mir-605, hsa-mir-608, hsa-mir-610, hsa-mir-611, hsa-mir-612, hsa-mir-614, hsa-mir-615, hsa-mir-616, hsa-mir-617,
hsa-mir-619, hsa-mir-621, hsa-mir-622, hsa-mir-624, hsa-mir-625, hsa-mir-627, hsa-mir-628, hsa-mir-629, hsa-mir-630, hsa-mir-632, hsa-mir-633, hsa-mir-635, hsa-mir-636, hsa-mir-637, hsa-mir-638, hsa-mir-640, hsa-mir-641, hsa-mir-642a, hsa-mir-642b, hsa-mir-646, hsa-mir-647, hsa-mir-648, hsa-mir-650, hsa-mir-652, hsa-mir-654,
hsa-mir-655, hsa-mir-657, hsa-mir-658, hsa-mir-659, hsa-mir-660, hsa-mir-661, hsa-mir-662, hsa-mir-663a, hsa-mir-663b, hsa-mir-664a, hsa-mir-668, hsa-mir-671, hsa-mir-675, hsa-mir-7-1, hsa-mir-7-2, hsa-mir-7-3, hsa-mir-708, hsa-mir-711, hsa-mir-718, hsa-mir-744, hsa-mir-758, hsa-mir-760, hsa-mir-765, hsa-mir-766, hsa-mir-767,
hsa-mir-769, hsa-mir-873, hsa-mir-874, hsa-mir-885, hsa-mir-9-1, hsa-mir-9-2, hsa-mir-9-3, hsa-mir-922, hsa-mir-92a-1, hsa-mir-92a-2, hsa-mir-92b, hsa-mir-93, hsa-mir-933, hsa-mir-935, hsa-mir-938, hsa-mir-941-1, hsa-mir-941-3, hsa-mir-941-4, hsa-mir-942, hsa-mir-944, hsa-mir-95, hsa-mir-96, hsa-mir-98, hsa-mir-99a, hsa-mir-99b
